Organism: Mus musculus
Source: miEAA, miRTarBase mature

microRNAs (1):
mmu-miR-34b-5p

microRNA set: Tmem72
